# SLC6A13

Organism: Homo sapiens
Source: miEAA, miRTarBase mature

microRNAs (2):
- hsa-miR-421
- hsa-miR-4709-5p
